Disease: hepatic encephalopathy
Species: Rattus norvegicus
Database: Alliance of Genome Resources disease annotations
Description: A brain disease that is characterized by loss of brain function, the occurrence of confusion, altered level of consciousness, and coma that results when the liver is unable to remove toxins from the blood.
Identifier: DOID:13413
Synonyms: Fulminant Hepatic Failure with Cerebral Edema; Hepatic Stupor; Hepatocerebral Encephalopathy; Portal Systemic Encephalopathy; portosystemic encephalopathy
Parent terms: is a syndrome; is a Metabolic Brain Diseases; is a Liver Failure; is a brain disease
Child terms with annotated genes: mitochondrial DNA depletion syndrome 3 (4); mitochondrial DNA depletion syndrome 15 (1); combined oxidative phosphorylation deficiency 1 (1)
Evidence codes: IEA electronic annotation; IEP expression pattern; IMP mutant phenotype

Associated genes (16):
- Gria1 (glutamate ionotropic receptor AMPA type subunit 1): marker, IEP PMID:19450629
- Ptgs1 (prostaglandin-endoperoxide synthase 1): implicated, IMP PMID:21575628
- Nos2 (nitric oxide synthase 2): marker, IEP PMID:19763802
- Gc (vitamin D binding protein): marker via orthology, IEA based on GC (Hsa)
- Gabra1 (gamma-aminobutyric acid type A receptor subunit alpha 1): marker, IEP PMID:15929193
- Gabrb1 (gamma-aminobutyric acid type A receptor subunit beta1): marker, IEP PMID:15929193
- Glud1 (glutamate dehydrogenase 1): marker, IEP PMID:2903433
- Gabrg2 (gamma-aminobutyric acid type A receptor subunit gamma 2): marker, IEP PMID:15929193
- Abcb1b (ATP-binding cassette, sub-family B member 1B): marker, IEP PMID:24382264
- Hif1a (hypoxia inducible factor 1 subunit alpha): marker, IEP PMID:24382264
- Hmox1 (heme oxygenase 1): marker, IEP PMID:23670786
- Ccl2 (C-C motif chemokine ligand 2): marker, IEP PMID:29518527
- Insr (insulin receptor): marker, IEP PMID:28505381
- Nos1 (nitric oxide synthase 1): marker, IEP PMID:17083474; IEP PMID:19763802
- Epor (erythropoietin receptor): marker, IEP PMID:24382264
- G6pd (glucose-6-phosphate dehydrogenase): marker, IEP PMID:20405262

Further genes annotated to more specific terms (6):
Tfam, Mpv17l, Mpv17, Dguok, Gfm1, Mpv17l2
